# PMC2311275__F4

Organism: Homo sapiens
Source: Harmonizome dataset PFOCR Pathway Figure Associations 2023
Set type: pathway

Following biological functions (central carbon pathway, redox and respiration coordination, phosphate starvation, nitrogen gestion, carbohydrates, nucleotide and amino acids metabolism, ribosome activity) (Pathway Figure Optical Character Recognition, )

Genes (10):
- COPA (coat protein complex I subunit alpha)
- HAMP (hepcidin antimicrobial peptide)
- MAL (mal, T cell differentiation protein (MAL blood group))
- TYR (tyrosinase)
- IGH (immunoglobulin heavy locus)
- PC (pyruvate carboxylase)
- CAST (calpastatin)
- MET (MET proto-oncogene, receptor tyrosine kinase)
- CIT (citron rho-interacting serine/threonine kinase)
- ADO (2-aminoethanethiol dioxygenase)

Study: PMC2311275
Link: https://pfocr.wikipathways.org/figures/PMC2311275__F4.html
